Compound: INOSITOL
Species: Homo sapiens
Database: DGIdb

Targets (15):
- APP (amyloid beta precursor protein): TTD, TdgClinicalTrial
- BDNF (brain derived neurotrophic factor): NCI
- CCKBR (cholecystokinin B receptor): NCI
- CCN2 (cellular communication network factor 2): NCI
- CD5 (CD5 molecule): NCI
- GRM1 (glutamate metabotropic receptor 1): NCI
- IRS1 (insulin receptor substrate 1): NCI
- LPL (lipoprotein lipase): NCI
- NRAS (NRAS proto-oncogene, GTPase): NCI
- NT5E (5'-nucleotidase ecto): NCI
- NTF3 (neurotrophin 3): NCI
- PLG (plasminogen): NCI
- TEC (tec protein tyrosine kinase): NCI
- TGFB1 (transforming growth factor beta 1): NCI
- TP53 (tumor protein p53): NCI
